Disease: pulmonary neuroendocrine tumor
Species: Xenopus laevis
Database: Alliance of Genome Resources disease annotations
Identifier: DOID:5410
Parent terms: is a lung cancer
Evidence codes: IEA electronic annotation

Associated genes (3):
- rnaset2.L (ribonuclease T2 L homeolog): marker via orthology, IEA based on RNASET2 (Hsa)
- srsf2.L (serine/arginine-rich splicing factor 2 L homeolog): marker via orthology, IEA based on SRSF2 (Hsa)
- srsf2.S (serine/arginine-rich splicing factor 2 S homeolog): marker via orthology, IEA based on SRSF2 (Hsa)
